phosphatidylserine exposure on apoptotic cell surface
Canis lupus familiaris, Gene Ontology annotations

A phospholipid scrambling process that results in the appearance of phosphatidylserine on the outer leaflet of the plasma membrane of an apoptotic cell, which acts as an 'eat-me' signal for engulfing cells. Phosphatidylserine is exposed on the apoptotic cell surface by a phospholipid scramblase activity.

Identifier: GO:0070782
Synonyms: externalization of phosphatidylserine
Parent terms: is a plasma membrane phospholipid scrambling; part of execution phase of apoptosis
Aspect: biological process
Evidence codes: IBA biological aspect of ancestor; IEA electronic annotation

Genes annotated directly (1):
- TRPC5 (transient receptor potential cation channel subfamily C member 5): involved in, IEA

Genes annotated directly: involved in, IBA; IEA (5):
- PLSCR1 (phospholipid scramblase 1)
- LOC486082 (XK-related protein 6)
- XKR7 (XK related 7)
- XKR8 (XK related 8)
- XKR4 (XK related 4)
